Organism: Homo sapiens
Source: Harmonizome dataset COMPARTMENTS Text-mining Protein Localization Evidence Scores
Set type: cellular component
Association: protein-cellular component associations from automated text-mining of biomedical literature
Measurement: association by text-mining

Genes (75):
INHA FST PAPPA AFP GNRH1 AMH IGSF1 FSHR ACVR2A PGF LGALS13 TGFB1 ACVR1 IGF1 ACVR1B BMP6 INHBB FLT1 ADAM12 INHBA SHBG HSD3B1 AMFR ACTA1 SYNE2
SEM1 GNRHR PAEP IGFBP3 LRP5 ACVR2B GDF1 BMPR1B FGA CYP19A1 PSG9 RIN3 GDF9 BMPR2 IGFBP1 CDK10 MRC1 C1GALT1 TRPC6 PRL SMAD2 ONECUT3 IGFBP2 LEP GDF10
BMP2 WFDC2 CSH1 PIGF POMC TGFB2 CSH2 SULT2A1 TGFBR3 CPA2 BMP7 HES2 NR5A1 BAMBI FSTL3 BMP4 AMHR2 INS BMP5 TGFBR2 DKK3 EBI3 VEGFA MEOX2 BMPR1A

Gene list: inhibin a complex
Heterodimeric hormone composed of an inhibin alpha subunit complexed with an inhibin beta-A subunit. (Gene Ontology, GO_0043512)
